Organism: Homo sapiens
Source: Gene Ontology annotations
Aspect: biological process
Evidence codes: IDA direct assay; IEA electronic annotation; IMP mutant phenotype

Genes annotated directly (4):
- SNX4 (sorting nexin 4): involved in, IMP PMID:18253931
- PLA2G3 (phospholipase A2 group III): involved in, IDA PMID:23624557; IEA
- VAMP7 (vesicle associated membrane protein 7): involved in, IMP PMID:18253931
- VAMP8 (vesicle associated membrane protein 8): involved in, IMP PMID:18253931

GO term: positive regulation of histamine secretion by mast cell
Any process that activates or increases the frequency, rate or extent of histamine secretion by mast cell.
Identifier: GO:1903595
Synonyms: up regulation of histamine secretion by mast cell; up-regulation of histamine secretion by mast cell; upregulation of histamine secretion by mast cell
Parent terms: is a positive regulation of mast cell degranulation; is a positive regulation of hormone secretion; is a positive regulation of inflammatory response; is a positive regulation of multicellular organismal process; is a regulation of histamine secretion by mast cell
Regulates: positively regulates histamine secretion by mast cell
